Burkholderia cepacia: curated Gene Ontology annotations
Source: UniProt-GOA
Evidence codes: EXP inferred from experiment; IDA direct assay; ISS sequence or structural similarity

(S)-2-haloacid dehalogenase activity (molecular function, GO:0018784)
- hdl IVa ((S)-2-haloacid dehalogenase 4A): enables, EXP PMID:1376111

glutathione-disulfide reductase (NADPH) activity (molecular function, GO:0004362)
- gor (Glutathione reductase): enables, ISS

ornithine N5-monooxygenase activity (molecular function, GO:0031172)
- pvdA (L-ornithine N(5)-monooxygenase): enables, ISS

oxidoreductase activity (molecular function, GO:0016491)
- dntD (VOC domain-containing protein): enables, IDA PMID:10795678

oxidoreductase activity, acting on paired donors, with incorporation or reduction of molecular oxygen, reduced flavin or flavoprotein as one donor, and incorporation of one atom of oxygen (molecular function, GO:0016712)
- tftD (FADH(2)-dependent monooxygenase TftD): enables, IDA PMID:19915006

oxidoreductase activity, acting on the CH-NH group of donors, NAD or NADP as acceptor (molecular function, GO:0016646)
- tftC (NADH:FAD oxidoreductase): enables, IDA PMID:19915006

protein homodimerization activity (molecular function, GO:0042803)
- tftC: enables, IDA PMID:19915006

anthranilate catabolic process (biological process, GO:0043421)
- andAb (Anthranilate 1,2-dioxygenase ferredoxin subunit): involved in, IDA PMID:13129960

protein homotetramerization (biological process, GO:0051289)
- tftD: involved in, IDA PMID:19915006

cytoplasm (cellular component, GO:0005737)
- gor: located in, ISS
